Set: Sarcoplasm
Species: Homo sapiens
Database: Harmonizome dataset COMPARTMENTS Text-mining Protein Localization Evidence Scores 2025
Description: The cytoplasm of a muscle cell; includes the sarcoplasmic reticulum. (Gene Ontology, GO_0016528)
Link: http://amigo.geneontology.org/amigo/term/GO:0016528
Set type: cellular component
Association: protein-cellular component associations from automated text-mining of biomedical literature
Measurement: association by text-mining

Genes (1000):
RYR2, RYR1, DNAH8, ATP2A2, MYH14, ATP2A1, CALM3, SLN, TRDN, CALML3, CALML6, CALML4, CALML5, CASQ2, CACNA1C, PRKACG, PRKACB, FKBP1B, ITPR1, JPH2, ITPR3, MYH6, SCN5A, NPPA, RYR3,
CASQ1, CACNA1S, AGXT, STIM1, ASPH, SLC8A1, QDPR, CKM, CKMT2, MYBPC3, CKMT1B, CKB, MCU, PLN, JPH1, MYH7, CAV3, GJA1, EDN1, INS, DMD, STRIT1, MB, KCNH2, ATP2A3,
NANOS3, MYL2, AKT1, HCN4, KCTD11, MRLN, KCNJ2, SRL, ADRB1, GAPDH, KCNQ1, PKP2, ADRB2, TRPC1, TRPC3, TNNT2, ACE, ORAI1, ENTPD2, FKBP1A, JPH3, PPARGC1A, NANOS1, OBSCN, FXYD1,
STAC3, KCNA5, JPH4, RBM20, KCND3, RAPGEF3, TMEM43, CACNA1D, CAMK2G, PRKG1, TRPC6, RAPGEF4, GJA5, FBF1, SLC2A4, AKAP6, FLNC, CSRP3, CAMK4, MTOR, MYBPC2, NPPB, MSTN, PYGM, CYCS,
IL6, TGFB1, ITPR2, TPM1, LMNA, S100A1, DYSF, KCNE1, IGF1, MFN2, SLC8B1, FBXO32, GATA4, CYBB, HRC, COPS3, DSG2, PYGB, DSPP, STIM2, CALR, ACTN2, SYPL2, MYOD1, CASP3,
NEB, ALDH7A1, ACTC1, IL1B, KCNA3, TCAP, PVALB, XDH, PIK3CG, TNF, CACNA1G, BCL2, NOX4, AKAP7, PDE4A, SDF4, HSPA5, MYOG, PDE5A, ANK2, ADCY6, PIK3CA, CLSTN1, PIK3CB, TNNI1,
ORAI2, MYL3, PXDNL, PYGL, KCND2, CAV1, AGTR1, ORAI3, MYH2, GNAQ, MYOT, VDAC1, MICU1, TRPM4, KNG1, MTM1, SGCD, SCN4A, JUP, KCNIP2, TRIM63, CAPN3, GRK2, JSRP1, SPEG,
MAPK3, TRPC4, SELENON, MYL12B, ATP2B1, SRI, CACNA1H, RHOA, PDE4D, GSK3B, KCNA4, ANK1, PPP1R1A, LDB3, TAC1, PPIF, UTRN, AKAP1, PDE3A, ACTA1, PPARG, SLC5A2, PPARA, ADRB3, CAMK2D,
CLCN1, CACNA2D1, ATF6, SIRT1, TRPV4, CASR, ENO3, JUN, HIF1A, UCP3, DAG1, MYH1, KCNJ11, TBX5, MYH4, MYL7, GPX3, MEF2C, SRC, GPX8, GPX7, INSR, CAPN1, PPP1R14A, GPX5,
DMPK, GPX2, GPX6, ZNF80, TRPV1, ADCY5, MFN1, DNM1L, FN1, CREB1, HDAC4, CCN2, BAG3, CALM2, CACNB2, EDNRA, PAX7, NFATC3, FOXO3, BAX, ATP2B4, XBP1, BIN1, KCNE2, PRKCA,
ERN1, AKAP5, PIK3C3, TP53, IRAG1, KCNMA1, CACNB1, MICU2, RPS6KB1, ACTN3, MYOZ2, MYF5, MYLK3, BNIP3, CANX, TNNT1, MMEL1, VCL, GCG, PRKAG2, PPP1R12A, CALM1, SGCA, MYF6, HSPA4,
SLMAP, MYL1, IRS1, TFAM, LEP, SNTA1, SCN1B, NR3C2, FOXO1, KCNJ5, KCNJ8, TECRL, SLC9A1, MYPN, TRPM7, PRKD1, MYOZ1, CAPN2, DNM2, PDK4, PKM, STAT3, DDIT3, CTNNB1, KCNB1,
MBNL1, MYL11, ERC2, SRF, TNNT3, SLC8A3, NKX2-5, INO80, SGCG, UCP1, CCL2, CD36, EIF2AK3, NFATC4, BECN1, HDAC9, AKAP9, CS, MYH3, HSP90B1, PPP2R5A, TNNI2, KCNMB1, ARRB2, TPM3,
ADIPOQ, PPP1CB, CAMKK2, TPM2, MEF2A, EDNRB, ARRB1, MYL4, TNNC2, TRPC5, MYOCD, FIS1, CTNNA3, UCP2, TARDBP, MYL9, MUTYH, RCAN1, NFKB1, ANKRD1, YIPF1, LAMA2, KCNJ3, TRPV2, SIRT3,
PPP1CC, ESR1, VCAM1, MYLK2, HMOX1, MMP9, CASP9, DUOX1, SSPN, HSPA9, SCARB1, PIK3C2A, NFE2L2, HSPB6, MYC, KCNN3, SCARB2, MMP2, NCF1, TRIM72, TMEM38A, APLN, TPCN2, NPPC, MCUR1,
CFH, IL10, PINK1, NANOS2, KCNE3, IL1A, HSPB1, RGS2, NOX1, HMGCR, MYH8, SOD1, PLEC, TLR4, SLC8A2, PPARGC1B, TMOD1, OXT, ICAM1, BCL2L1, SOD2, APOE, SQSTM1, ABCC9, HSP90AA1,
LETM1, AGRN, PTGS2, KCNK3, SCN3B, NFATC1, HDAC5, RAPSN, DSC3, IFNG, COL1A1, PECAM1, SUMO1, VCP, CACNA1F, FOS, TMOD3, HSP90AB1, PRKD3, ADRA1A, TRPA1, TRPM8, SMDT1, SMAD2, POSTN,
IDH2, ATP1A2, PDE3B, COX4I1, CA2, EGF, MYOM1, PRKD2, AKAP13, TMOD4, PPARD, CMYA5, WWTR1, ENTHD1, GPD1L, MFF, NPR1, MUSK, EMD, KCNN4, NOS1AP, ATG7, PTEN, ANO1, COL6A1,
CAV2, GFPT1, ARSL, ISL1, GSR, IL18, CXCL8, CRYAB, MBNL2, HSPB3, EEF2, MYH11, MTMR14, SARAF, DUOX2, SCN10A, PDE4B, HAND2, MAPK8, EGFR, CELF1, ANK3, MYBPC1, EIF2AK2, HSPB2,
SMAD3, SIGMAR1, CDH2, CTSS, ERLN, CFTR, KCNE5, TNNI3, CAMK2B, FKRP, MICU3, ACHE, LAMP2, ATF4, PGAM2, TBX3, KCNJ12, DOK7, TGFB3, CASP1, ESR2, HSPB7, KCNA2, MAP3K5, NPRL2,
FABP3, KCNJ4, SCN4B, CYBA, FGF9, PRKAR2B, ULK1, ANO5, FGF4, AMPD1, MYL6, FNDC5, CACNA2D2, NEBL, TBX18, FGF10, COL3A1, MCUB, FGF18, CALU, CDH17, ATG5, KCNN2, FGF17, FGF3,
FGF20, SYNM, FGF5, ACYP2, GLP1R, CREM, CD8A, FGF8, FGF16, KLF4, FGF6, TBX20, SERPINE1, CACNA1A, TPI1, DTNA, NRG1, SPRY1, FUNDC1, SPRY3, ATP12A, EIF4EBP1, PLCB1, FGF22, CD4,
NRF1, FHL2, PPP2R3A, CLIC2, KEAP1, TAGLN, CACNA1B, GLB1, PLEK, PTRH2, CAMK2A, CPT2, ATP4A, VWF, CAMK2N2, PLEK2, EIF2S1, LGALS3, ERO1A, MBNL3, FGF7, DPP4, PPP3CB, ADM, ESRRA,
CHRNA1, FLNA, MAP2K1, BMP4, CA3, SPAAR, ATP2B3, GPT, KCNC1, FGF21, PITX2, MYH7B, MAP1LC3B, SLC2A1, KCNN1, KBTBD13, SGCB, BDNF, CASP8, NCF2, IDH1, PDE1A, DES, PACS2, MAPK14,
TRPV3, ILK, SORBS2, STK11, GLRX, STAC, CD38, GJB1, PKD1, MYLK, ACO2, TIMP1, ATP2C1, LOX, TJP1, APP, PIEZO1, VDAC3, ADRA1D, CPT1B, TRPV6, PANX1, NEXN, MAPT, ANXA6,
GYS1, ADCY8, ADRA1B, ACADVL, NPY, MYOM2, CDH5, TMOD2, FGF23, CFL2, MEF2D, CXXC1, RGS4, MAOA, ABCC8, SHOX2, DHRS7C, CD68, PRKN, MTLN, CCND1, KCNK2, LOC112694756, CTSB, NFATC2,
CTRB2, TOMM20, ACTG1, SPTAN1, FST, CTRB1, OGA, MIEF2, PRKAG3, SLC35F1, ATP1A3, PAX3, TMEM38B, ANXA5, PDE1C, KDR, GHRL, AKR1B1, GRK5, TBC1D4, POMC, ADORA2A, LMOD3, NT5C1A, SCN2B,
ANKRD2, SLCO6A1, PFKM, MYOM3, LDHA, HSPA1B, HMGB1, EGR1, RABIF, TRIM32, IL2, MAPK7, GOT2, MYL12A, GDF15, STAC2, SOX2, PRKCE, DAND5, TRPM6, PRDX2, LEPROT, SUCLG2, SYNPO2, DNTT,
TTR, TXNRD2, SCN1A, BNIP3L, KIT, CDC42, ATP2C2, APLNR, ERBB2, ADORA1, POU5F1, IRS2, LPL, NLRP3, GSN, MAPK12, AGL, VAPB, NGF, NFKBIA, SELE, KLHL40, GNA12, IL13, ACE2,
MGAM, TRPV5, ACYP1, IGF1R, TLN1, CXCL12, MAOB, MORC3, RMDN3, SYNPO2L, AKAP10, CCDC78, PPP1CA, TRIM54, TPCN1, HAX1, MX1, IL4, DNAJB6, SLC5A1, CNBP, OBSL1, FLNB, ACO1, BCL2L11,
GFPT2, METAP1, COL1A2, PNPLA2, AKAP12, CEP85L, SYNE1, P2RY2, RGS6, PLB1, TLN2, CACNB3, CACNA1E, TFEB, ACVR2B, PRKCB, MAPK11, ATP1A4, RPTOR, PTPN1, SNCA, EPX, PDLIM3, NCF4, PPP2CA,
HADHB, SLC6A6, GNE, MCAT, MAPK13, PCLAF, ALDH2, MED12, PMEL, MYMK, PPIG, H6PD, RIPK2, CALR3, ADCY9, LMOD2, MPO, KRT76, NOX5, TNFRSF1A, MCOLN1, MT1E, CHRND, LIPE, PDGFRA,
PPP1R3A, IRX4, MAPK1, APAF1, KLHL41, PDIA3, HPRT1, CTSD, HSPA8, S100A6, JAK2, TOP2B, PARP1, VASP, COLQ, GPER1, IGF2, SLC24A1, UCN2, NPRL3, ERP44, ATP1B1, MYH13, PRDX3, SCN8A,
LGALS4, FKTN, PTK2B, PHKB, EP300, PTPRC, ROCK1, ADH5, ACACB, NCS1, H3-3B, PLCG1, MLYCD, PPID, POPDC2, CPT1C, NNAT, LMOD1, H3C13, H3-4, H3-5, PDE2A, TXNIP, H3-7, RANGRF,
EIF4E, CHRNG, CTF1, PPP1R12B, TXN2, SYNC, GJB2, MIURF, ACTN1, MSRA, H3C7, GYG1, LRRC10, ITGB1BP2, NNT, GFAP, ACTA2, ACADM, CYP3A4, P2RX1, SMYD1, PTGIS, PGK1, TMEM109, CACNG1,
S100G, SLC25A4, OXTR, VPS72, SPRY2, CLCA2, CLCA1, CALD1, MYL6B, TSC2, CAPZA2, PHKG1, AKT2, UTS2, SPTBN4, IL17F, SDHA, ATG12, NANOG, NAMPT, MYO18B, THRA, SREBF1, FGF13, DCN,
KLF15, ATF3, ALPK3, COL6A3, KL, SGK1, ECE1, GATA6, TRPM5, PARK7, BMP10, OCM, RAP2A, PPP1R15A, NDUFB8, SCIN, THBS1, UBL4A, CAPZA1, PSEN1, HADHA, CTRL, KCNE4, CSK, KCNQ5,
PPP1R9B, DLG1, NAV1, G6PC1, CLCA4, AMPD3, DPAGT1, HNRNPA1, MAPK9, PPP3R1, HSPB8, GJA8, GJD2, MAP1B, RGS10, TLR2, SPTBN1, SCN2A, HEY2, TGFB2, TRIM33, NQO1, RPS6, FABP4, STAT1,
NAT8, GJA3, FZR1, KCNA1, RPS6KB2, PGM1, MAF, CRACR2A, ATP5F1A, CTSL, NR3C1, PDP2, MYOF, CACNA2D3, HDAC2, ANXA8L1, CHRNE, RRAD, RETN, DENR, RHEB, PLCB3, ENO1, RCN3, FASLG,
SCN3A, GMPPB, MYLK4, IKBKB, PDE1B, PTK2, ADIPOR1, STRN, AHNAK, TH, CXCR4, RGN, SNRNP27, GJA4, RGS5, AMPD2, RPS6KA1, RETNLB, RGS8, SDHB, MTMR1, MAP1S, POPDC1, BCAP31, CD34
